# retinitis pigmentosa 85

Organism: Homo sapiens
Source: Rat Genome Database disease ontology annotations
Evidence codes: IAGP association of genotype and phenotype

A retinitis pigmentosa that has material basis in homozygous or compound heterozygous mutation in AHR on chromosome 7p21.1.

Genes annotated directly (1):
- AHR (aryl hydrocarbon receptor): IAGP from ClinVar; IAGP from OMIM; IAGP from ClinVar PMID:25741868; 1 more

Identifier: DOID:0112142
Synonyms: RP85
Parent terms: is a autosomal recessive disease; is a retinitis pigmentosa
